LATE ENDOSOME
Homo sapiens, Enrichr library COMPARTMENTS Curated 2025

Set type: proteins located in a subcellular compartment
Resource: https://compartments.jensenlab.org/Search

Genes (241):
ABCA3 ABCA5 ABCB6 ABHD6 ANKRD13A ANKRD13B ANKRD27 ANXA2 ANXA6 ANXA8L1 AP1AR AP5B1 AP5M1 AP5S1 AP5Z1 APOE ATG9A ATP10B ATP13A2 ATP13A3 ATP13A4 ATP13A5 ATP7A ATP7B ATP9A
B2M BACE1 BAIAP3 BLTP3A BST2 CCZ1B CD1E CD63 CD68 CD74 CD79A CDC50A CDIP1 CHID1 CHMP1A CHMP1B CHMP2A CHMP2B CHMP4B CHMP4C CHMP5 CHMP6 CHMP7 CLCN3 CLN3
CLTCL1 COLEC10 CRHBP CST7 CTNS CTSH CTSL CTSS CXCR4 CYB561A3 DENND10 DYSF ECPAS EGFR ENTREP1 EXOC8 F2R FIG4 FYCO1 GOSR2 GRIN2B GRN HDAC6 HLA-DMA HLA-DMB
HLA-DOA HLA-DOB HLA-DPA1 HLA-DQA1 HLA-DQA2 HLA-DQB2 HLA-DRA HLA-DRB1 HLA-DRB3 HLA-DRB5 IFITM2 IGF2R IL12A IL12B KCNK6 KCNQ1 KIDINS220 LAMP1 LAMP2 LAMP3 LAMP5 LAMTOR1 LAMTOR2 LAMTOR3 LAMTOR4
LAMTOR5 LAPTM4A LAPTM4B LDLR LGMN LITAF LITAFD LRAT LRRK2 MAGI2 MAP2K1 MAP2K2 MAPK1 MAPK3 MAPKAP1 MARCHF1 MARCHF8 MBL2 MCOLN1 MFSD12 MICALL1 MITD1 MON1A MON1B MREG
MTM1 MTMR4 MVB12B NAPSA NBR1 NPC1 NSG1 NSG2 NTRK1 OSBPL1A PARM1 PCSK9 PGA3 PGA4 PGA5 PIK3C3 PIK3R4 PIKFYVE PIP4P1 PIP4P2 PLD3 PMEL PNKD PRICKLE1 RAB11A
RAB14 RAB27A RAB27B RAB7A RAB7B RAB9A RAB9B RAP1A RAPGEF2 RHOB RMC1 RNF103-CHMP3 RNF128 RNF13 RNF133 RNF148 RNF149 RUBCN SCARB2 SDF4 SFTPA1 SFTPA2 SFTPB SFTPC SFTPD
SIGLEC1 SLC11A1 SLC11A2 SLC29A3 SLC30A2 SLC30A3 SLC30A4 SLC31A2 SLC38A9 SLC39A14 SLC6A4 SLC9A8 SLC9A9 SMIM22 SNF8 SNX14 SNX16 SORL1 SPAAR SPPL2A SRC STARD3 STARD3NL STEAP3 STX7
STX8 TF TMED7-TICAM2 TMEM192 TMEM230 TMEM25 TMEM59 TMEM9 TPT1 TSG101 TTPA UBXN6 UNC13D UVRAG VAC14 VAMP5 VAMP7 VAMP8 VIPAS39 VOPP1 VPS11 VPS13C VPS16 VPS18 VPS26B
VPS33A VPS33B VPS35 VPS36 VPS37A VPS39 VPS41 VPS4A VPS8 VTA1 VTI1A VTI1B WDR81 WDR91 ZFYVE26 ZP2
